Organism: Rattus norvegicus
Source: Alliance of Genome Resources disease annotations
Evidence codes: IEA electronic annotation

Associated genes (1):
- Tmem231 (transmembrane protein 231): implicated via orthology, IEA based on TMEM231 (Hsa)

Disease: Meckel syndrome 11
A Meckel syndrome that has material basis in homozygous mutation in the TMEM231 gene on chromosome 16q23.
Identifier: DOID:0061296
Synonyms: Meckel Syndrome, Type 11; MKS11
Parent terms: is a autosomal recessive disease; is a Meckel syndrome
